GO term: GPI anchor metabolic process
Species: Candida tropicalis MYA-3404
Database: Gene Ontology annotations
Description: The chemical reactions and pathways involving glycosylphosphatidylinositol anchors, molecular mechanisms for attaching membrane proteins to the lipid bilayer of cell membranes. Structurally they consist of a molecule of phosphatidylinositol to which is linked, via the C-6 hydroxyl of the inositol, a carbohydrate chain. This chain is in turn linked to the protein through an ethanolamine phosphate group, the amino group of which is in amide linkage with the C-terminal carboxyl of the protein chain, the phosphate group being esterified to the C-6 hydroxyl of the terminal mannose of the core carbohydrate chain.
Identifier: GO:0006505
Synonyms: glycosylphosphatidylinositol metabolic process; glycosylphosphatidylinositol metabolism; GPI anchor metabolism
Parent terms: is a glycerophospholipid metabolic process; is a glycolipid metabolic process
Child terms with annotated genes: GPI anchor biosynthetic process (17); mannosyl diphosphorylinositol ceramide metabolic process (1)
Aspect: biological process
Evidence codes: IEA electronic annotation

Genes annotated directly (2):
- GPI7 (mannose-ethanolamine phosphotransferase): acts upstream of or within, IEA
- CTRG_04738 (uncharacterized protein): acts upstream of or within, IEA

Further genes annotated to more specific terms (18):
- ECM39 (dolichyl-P-Man:Man(7)GlcNAc(2)-PP-dolichol alpha-1,6-mannosyltransferase)
- CTRG_00151 (mannose-ethanolamine phosphotransferase)
- SPT14 (phosphatidylinositol N-acetylglucosaminyltransferase)
- SMP3 (glycosylphosphatidylinositol-alpha 1,2 mannosyltransferase)
- CTRG_02830 (uncharacterized protein)
- GWT1 (glucosaminyl-phosphotidylinositol O-acyltransferase)
- ALG9 (dolichyl-P-Man:Man(6)GlcNAc(2)-PP-dolichol alpha-1,2-mannosyltransferase)
- ARV1 (sterol homeostasis protein)
- CTRG_01915 (uncharacterized protein)
- GPI2 (phosphatidylinositol N-acetylglucosaminyltransferase)
- IPT1 (inositolphosphotransferase)
- CTRG_00131 (glycosylphosphatidylinositol-alpha 1,4 mannosyltransferase I)
- GPI19 (phosphatidylinositol N-acetylglucosaminyltransferase)
- CTRG_05556 (GPI-anchor transamidase subunit)
- CTRG_06112 (putative glycosylphosphatidylinositol-alpha 1,2 mannosyltransferase)
- MCD4 (mannose-ethanolamine phosphotransferase)
- CTRG_04730 (GPI-anchor transamidase)
- GPI1 (phosphatidylinositol N-acetylglucosaminyltransferase)
